phosphatidylinositol phosphate 4-phosphatase activity
Homo sapiens, Harmonizome dataset GO Molecular Function Annotations 2025

Catalysis of the removal of the 4-phosphate group of a phosphatidylinositol phosphate. (Gene Ontology, GO_0034596)

Link: http://amigo.geneontology.org/amigo/term/GO:0034596
Set type: molecular function
Association: gene-molecular function associations from curated gene annotations
Measurement: association by literature curation

Genes (9):
- INPP4A (inositol polyphosphate-4-phosphatase type I A)
- INPP4B (inositol polyphosphate-4-phosphatase type II B)
- INPP5F (inositol polyphosphate-5-phosphatase F)
- OCRL (OCRL inositol polyphosphate-5-phosphatase)
- PIP4P1 (phosphatidylinositol-4,5-bisphosphate 4-phosphatase 1)
- PIP4P2 (phosphatidylinositol-4,5-bisphosphate 4-phosphatase 2)
- SACM1L (SAC1 like phosphatidylinositide phosphatase)
- SYNJ1 (synaptojanin 1)
- SYNJ2 (synaptojanin 2)
